Organism: Caenorhabditis elegans
Source: WormBase anatomy annotations

Genes expressed here (32):
- eat-20 (Abnormal pharyngeal pumping eat-20): WBPaper00003907
- sop-3 (Mediator complex subunit 1;Mediator of RNA polymerase II transcription subunit 1.1): WBPaper00004616
- mab-21 (Protein male abnormal 21): WBPaper00004801
- mec-6 (Mechanosensory abnormality protein 6): WBPaper00005591
- ins-2 (putative insulin-like peptide beta-type 2): WBPaper00004623
- lov-1 (Location of vulva defective 1): WBPaper00003680
- ida-1 (Receptor-type tyrosine-protein phosphatase-like ida-1): WBPaper00004433
- ldb-1 (LIM domain-binding protein 1;LIM interaction domain-containing protein): WBPaper00004360
- unc-130 (Forkhead box protein unc-130): WBPaper00004380
- mab-23 (DM domain-containing protein mab-23): WBPaper00005463
- chn-1 (E3 ubiquitin-protein ligase CHIP): uncertain, WBPaper00006537
- che-2 (WD_REPEATS_REGION domain-containing protein): WBPaper00003761
- bbs-5 (BBSome complex member bbs-5): WBPaper00013451
- osm-5 (Intraflagellar transport protein 88 homolog): WBPaper00004603
- nhr-22 (Nuclear hormone receptor family member nhr-22): uncertain, WBPaper00006194
- ceh-13 (Homeobox protein ceh-13): WBPaper00005911
- flp-12 (FMRF-Like Peptide): uncertain, WBPaper00024197
- dmd-3 (Doublesex- and mab-3-related transcription factor dmd-3): WBPaper00031953
- flp-17 (FMRF-Like Peptide): uncertain, WBPaper00024197
- rcan-1 (Calcipressin-like protein): uncertain, WBPaper00005829
- egl-2 (Potassium voltage-gated channel protein eag): uncertain, WBPaper00003771
- flp-5 (GAKFIRF-amide): uncertain, WBPaper00024197
- pkd-2 (Polycystin-2): WBPaper00003680; WBPaper00004854; WBPaper00031505
- unc-17 (Vesicular acetylcholine transporter unc-17): WBPaper00049020
- mab-3 (Protein male abnormal 3): WBPaper00004324
- bas-1 (Aromatic-L-amino-acid decarboxylase): uncertain, WBPaper00024422
- cho-1 (High-affinity choline transporter 1): WBPaper00049020
- unc-103 (Cyclic nucleotide-binding domain-containing protein;Potassium voltage-gated channel unc-103): uncertain, WBPaper00027020
- hsp-43 (SHSP domain-containing protein): uncertain, WBPaper00004387
- eff-1 (Protein kinase domain-containing protein): uncertain, WBPaper00005122
- unc-18 (Acetylcholine regulator unc-18): uncertain, WBPaper00028400
- mab-20 (Semaphorin-2A): WBPaper00003939

Genes expressed here: WBPaper00024175 (4):
bbs-1 bbs-8 bbs-2 osm-12

Genes expressed here: uncertain, WBPaper00013489 (13):
- AH6.3 (uncharacterized protein)
- aptf-4 (Transcription factor aptf-4)
- ceh-48 (One cut domain family member)
- ces-2 (Transcription factor ces-2)
- cwp-1 (uncharacterized protein)
- cwp-2 (uncharacterized protein)
- cwp-3 (Coexpressed With Polycystins)
- cwp-4 (Coexpressed With Polycystins)
- egl-46 (Transcription factor egl-46)
- hlh-10 (Helix-loop-helix protein 10)
- srw-140 (G-protein coupled receptors family 1 profile domain-containing protein)
- tbb-4 (Tubulin beta-4 chain)
- twk-9 (Potassium channel domain-containing protein;TWiK family of potassium channels protein 9)

Structure: R1AL
Post-embryonic cell of pedigree V5L.pppppaaa, male sensory rays, neuron, striated rootlet.
Identifier: WBbt:0004052
Synonyms: V5L.pppppaaa
Parent terms: is a post-embryonic cell; is a R1A; part of ray 1 left
